Organism: Homo sapiens
Source: ChEA3 tissue library, ovary
Content: genes co-expressed with the factor in samples of this tissue

Co-expressed genes (300):
CCDC184, RDX, C3orf36, PTGS2, NPTX2, FOSB, UGP2, SFRP5, NR5A2, SLCO2A1, UBE2QL1, TNFSF11, TCAF1, KLHL4, ARHGAP20, FDX1, HPCAL4, SLC47A1, SLC46A3, TMEM200A, ZFAND5, SEMA3A, FKBP5, DHCR24, RP11-217F16.1,
CCDC85A, PRKCA, PXYLP1, TMEM229A, RP1-229K20.5, AQP2, NT5C1A, HSD11B1, TECRL, MICOS10-NBL1, MAPK14, RP11-261C10.7, TMEM229B, RPGR, SPHKAP, TAB3, EGR3, HSDL1, DPYSL3, STAR, PORCN, SORBS2, GRAMD1B, PLP1, APPL2,
RPL17P46, NPY2R, NR4A1, RP11-475I24.7, FOS, RPS4XP4, IPPKP1, RP11-497J7.2, RP11-96L14.8, DNM1P30, RP1-20N18.4, SRPX, PSMC1P6, SPMIP9, OR4K3, RP11-528A10.1, PES1P1, NEU2, GS1-388B5.4, RP11-349A22.2, ABC7-481722F1.1, OR8A2P, RABEPKP1, ABCD1P4, MTCYBP11,
ZEB2, AC079781.8, LMAN1L, KIF13B, LL0XNC01-37G1.2, RP11-74E24.2, OR11Q1P, BNIP3P20, OR5L1, KRT19P3, RP4-614C10.5, EGR1, AC017104.4, ANKRD54P1, HSPB3, PRKAR2B, IL6ST, DCAF12L2, WI2-1896O14.1, OR6N1, MRTFA, RP11-640N20.6, OPN1MW, RP11-440I14.4, RP11-12M9.3,
RP11-545A16.3, ASS1P4, MTCO1P54, KCNK16, GPC1, FAM234A, CHRNA3, AMZ2P1, NOBOX, CITED1, EIF4BP8, RUNX2, DUX4L34, CST2, DIRAS3, SLC25A1P3, AC125238.3, RP11-30M20.1, FNDC4, FKBP4P7, ARL2BPP3, MEF2A, RP11-167N4.5, ACAN, RP11-298C3.2,
RP11-529H20.3, FKBP11, RP5-988G15.1, CTB-50E14.5, RBPMS2P1, HSD3B2, LRIT2, CACNG2, ERICH4, FAM222A, PPP1R26P4, RTL9, RPL7P22, RCC2P5, IGSF21, AUH, NACA2, EGR2, RP11-1166P10.6, GARIN4, GASK1B, CTRB2, AC020983.5, H2BC16P, RP11-815D16.1,
JUN, RP11-434I12.5, RP11-1113L8.2, TUBBP6, CTD-2550O8.7, AC004899.3, RP11-356O24.1, GLDN, ACP7, ALDH3A2, ARHGAP36, FLRT2, FCER2, AADAC, TPT1P12, CD99, TSGA10IP, NLK, ADH5P3, RAPGEF4, PABPC1P13, SLC6A6, GRIN1, NREP, IGKV1D-12,
RP11-109P14.2, RP11-402P6.9, ELOVL5, FHOD3, PLN, CMAS, ST3GAL4, NECAB2, RPL26P19, RP11-364B14.3, ENTPD6, MCL1, HS2ST1, RP11-292B8.2, CEACAMP11, ECE1, FAM186B, GREB1, PRKCH, TSPY5P, PKD2, PCGF6, MAPK8IP2, BRINP1, PLA2G5,
PROKR1, RPL19P20, RP11-345J4.3, ADORA2BP1, RP11-552J9.14, MRPL9P1, LYSMD4, WIPF3, TGM4, MAP3K5, ZNF189, UNGP3, PSAT1P4, LARP1BP2, AC000077.2, ATP1A1, LINGO2, RGL1, AC013461.1, RAB20, ZBTB4, AC090283.3, MBOAT4, TMEM74B, RP11-76E16.2,
ACSL4, LCN9, PPP6R1, FLVCR2, HSFX2, KLF6, AMOTL1, RAB5B, AC068491.3, RP11-820K3.2, TRGV9, ADAMTS9, CPM, ITPR1, ELK1, RP11-638L3.4, CSDC2, PPP1R15B, GS1-590J6.2, CUL4B, TMX4, RP5-1055C14.6, FTLP10, EIF4A2P5, DLGAP4,
CYP51A1P2, PCSK6, MTCO1P39, MFSD6, GPC6, OR8B3, UBE2FP1, PLA2G4A, ALAD, DCAF8L2, SMARCA1, GATA6, IL40, ZKSCAN7, CH17-125A10.1, SCARB1, ZNF275, FAM24A, RAB15, RP11-128B16.5, HAND2, TRIM61, KLK2, OR1F12P, FHIP1B,
RP11-809N8.5, CD300LG, POLR2J4, HSPB9, TPRN, ME2, CHST7, THBS4, TMBIM7P, APH1B, RP4-791K14.2, NARS1P2, TAAR8, NANOGP7, LPAR5, PRKX, HSD3BP1, C11orf96, C1orf141, HOXC4, PRAMENP, AC002985.3, OR4A21P, RBM8B, TMEM150C

Transcription factor: EGR4 (early growth response 4)
